# PIP2(20:3(5Z,8Z,11Z)/18:1(11Z))

Organism: Homo sapiens
Source: Harmonizome dataset HMDB Metabolites of Enzymes
Set type: metabolite
Association: protein-metabolite associations by manual literature curation
Measurement: association by literature curation

Genes (80):
ACAP1, ASAP1, ATP10A, ATP10B, ATP10D, ATP11A, ATP11B, ATP11C, ATP8A1, ATP8A2, ATP8B1, ATP8B2, ATP8B3, ATP8B4, ATP9A, CAVIN2, INPP5D, INPPL1, PIGA, PIGB, PIGC, PIGF, PIGG, PIGH, PIGL,
PIGM, PIGN, PIGO, PIGQ, PIGS, PIGT, PIGU, PIGV, PIGW, PIGX, PIGY, PIGZ, PIK3C3, PIK3CA, PIK3CB, PIK3CD, PIK3CG, PIP4P1, PIP4P2, PISD, PITPNA, PITPNB, PITPNC1, PITPNM1, PITPNM2,
PITPNM3, PLA1A, PLCB1, PLCB2, PLCB3, PLCB4, PLCD1, PLCD3, PLCD4, PLCE1, PLCG1, PLCG2, PLCH1, PLCH2, PLCXD1, PLCXD2, PLCXD3, PLCZ1, PLEKHA8, PLSCR1, PLSCR2, PLSCR3, PLSCR4, PLSCR5, PLTP,
PREX1, PTDSS1, PTDSS2, PTEN, TPTE2

Link: http://www.hmdb.ca/metabolites/HMDB10124
